Relations of Homo sapiens XKRX in MSigDB transcription factor motif sets, through Pathway Commons

XKRX has its expression controlled by CEBPA; FOXO4; HAND1; LEF1; NF1; PAX6; POU1F1; SP1; SRY; ZBTB18.